Organism: Homo sapiens
Source: Harmonizome dataset GeneSigDB Published Gene Signatures
Set type: PubMedID
Association: gene-PubMedID associations by PubMedID of publication reporting gene signature
Measurement: association by data aggregation

Genes (12):
- HOXA10 (homeobox A10)
- HOXA7 (homeobox A7)
- MEIS1 (Meis homeobox 1)
- HOXA2 (homeobox A2)
- HOXD8 (homeobox D8)
- HOXA9 (homeobox A9)
- HOXA4 (homeobox A4)
- HOXC10 (homeobox C10)
- HOXA5 (homeobox A5)
- HOXA3 (homeobox A3)
- EZH2 (enhancer of zeste 2 polycomb repressive complex 2 subunit)
- PBX2 (PBX homeobox 2)

Gene list: 18668134-SuppTable7
Study: PMID:18668134
Link: http://genesigdb.org/genesigdb/signaturedetail.jsp?signatureId=18668134-SuppTable7
